# ZBTB21 (zinc finger and BTB domain containing 21)

Organism: Homo sapiens
Source: ChEA3 tissue library, pancreas
Content: genes co-expressed with the factor in samples of this tissue

Co-expressed genes (300):
LATS1, MBNL2, ZSCAN12P1, UBQLN2, MAPK8, ELL2, AGFG1, UBE2D3, VEZF1, SEC24D, BRAF, OTUD4, UBR3, WAC, MAMLD1, FAM167A, RNF141, CREB5, RAB39A, TOR1AIP1, SEC24B, PITRM1, FBXO30, FRS2, PAICSP1,
AFF4, PDZD8, AMPD3, HDX, HIVEP2, TAB2, TP53BP2, GPR75, MAP4K5, IPMK, USP38, CRY1, LRRC4, ZNF507, SIK3, RICTOR, MAP4K3, RLF, ZXDB, RP3-425C14.6, ST7, PPP4R4, LZTFL1, AP1G1, TNKS2,
KCNAB1, MTND4P32, DNAJC19P5, RP11-592P9.3, AIG1P1, CYB5D1, AFF1, RNF150, ARCN1, SOS2, MTCYBP32, MID2, RP1-37N7.6, PSMD6, SYNJ1, HIPK1, CACNB2, RP11-479G22.7, RP11-174N3.4, KCND3, ZFR, FEM1C, FHIP2A, UBE2Q2P8, MTND5P15,
DTNA, TPT1P10, MTND2P2, CPEB4, ARHGEF12, HNRNPA1P9, MTND5P26, MTND3P8, SEC24A, TANC2, DAO, MAP3K2, MSL2, RNF111, DNAJC27, BACH2, RP5-926E3.1, MTATP6P19, HNRNPA1P68, ZFP28, RGS7, LRRC8B, RP11-296L22.7, PTBP3, SPIRE1,
STX12, USP34, RMP64, MRPL35P2, RP3-406A7.5, TNKS, RP11-289A15.1, CREB3L2, MTCO3P19, LL22NC03-80A10.11, GPRASP3, ATXN7, BLTP3B, LONRF2, MAST4, MTND4LP21, RP11-359I18.1, ZFP3, CACYBPP1, RP11-803B1.2, EPC2, UTP3, TRAF6, RP11-169I9.2, MTND4LP24,
RP1-302D9.5, MTND6P14, COX6CP8, CSNK1G1, SLC35F4, DENND4A, KDM4C, HNRNPA1P42, RP11-98L12.2, MAP2, SNX13, THUMPD3, OR1A2, SULT4A1, TMOD1, GPATCH2L, ZNF275, CBLL1, ZNF175, XPR1, IDS, MARF1, RP1-37M3.8, DCAF10, GLUD1P9,
KLHL15, SEMA6D, IL6ST, EBLN2, DSCAM, NUTM2HP, SMAD4, CNOT4, RP11-392A14.9, NRIP1, PUM2, CTD-2325K12.1, BCOR, RPL36AP33, LYSMD3, MTND6P32, FCF1P4, TAPT1, FAM135A, RP11-367O10.1, FOXJ3, MTND5P2, MFSD6, PAFAH1B1, RP11-27G13.5,
CAPN7, ATF2, RP5-874C20.7, SNX25, RFPL3S, RSBN1, SUCO, MTND1P21, HNRNPA3P9, LIG4, RP11-475D10.5, DNAJC19P1, SMG7, RP11-719C20.1, RAB21, RP11-365D9.1, ANKRD17, ODAD4, CPEB3, LRRTM2, MED13, YTHDF3, UBE2J1, AC002542.2, ZBTB6,
ECPAS, WDFY3, PJA2, EFL1, ATF6, TAS2R63P, RP11-758I14.2, AFTPH, EAF1, JMJD1C, UBL3, AC012513.4, RP11-144H23.2, RP11-573M3.3, MAPK10, IKZF5, RANBP2, AKAP11, CYLD, YTHDC2, RAB11FIP2, RELCH, ATMIN, RP11-293G6__B.8, CCSER2,
RP11-359P18.8, EPB41L3, FAM120B, BPNT2, TTC21B, RNF38, XPO4, OCLM, SYN1, SETBP1, UBQLN1, ARFGEF3, RP11-571F15.2, RPS29P25, ZDHHC14, PDE8A, ZRANB1, LALBA, KIAA0319, ZC3H12C, BLTP1, TOX, SAMD8, ZNF24, PDE4D,
CCNT1, ZNF433, SMAD5, FNIP2, GPR135, HIVEP1, HADHAP1, MTRF1L, RP11-435F13.2, ENPP2, ZNF655, RP11-111E14.2, RP11-548H18.2, LPGAT1, OR5AU1, MARK1, PHLPP2, ZNF571, APC, KLHDC10, COX7CP1, PALLD, MRPS31P1, MTMR3, HIGD1AP17,
CIPC, USP30, PRR14L, PPM1AP1, RAB22A, DIP2C-AS1, PSME4, ATG2B, HSPA8P19, FAM171B, PHF3, NCOA1, GADD45A, PCM1, TET2, RP11-927P21.12, ZNF800, PDS5B, OR10H3, VPS54, KIF5A, AC006022.4, JAK1, RP11-353J17.3, R3HCC1L
